# MTERF1 (mitochondrial transcription termination factor 1)

Organism: Homo sapiens
Source: ChEA3 tissue library, prostate
Content: genes co-expressed with the factor in samples of this tissue

Co-expressed genes (300):
ZNF28, WDR89, ALG10, SHQ1, HSPA14, ARK2N, C2orf69, CREB1, PPHLN1, RP11-27I1.4, API5, ZNF845, ACAP2, DUS4L, IQCH, ZNF468, PGGT1B, THAP5, OBI1, CTDSPL2, TMEM167A, LARP4, THUMPD3, VMA12, RNF32,
GTPBP10, MTRF1L, POLK, MIER3, DCUN1D1, MFAP3, C21orf91, NSUN3, PARG, SEH1L, SLC25A51, ANKEF1, ZNG1E, DCP2, TMEM161B, ERCC8, ZNF420, DPH6, CEP57L1, FAM114A2, CCNT1, C3orf38, GRPEL2, MRPL35, FBXL13,
RAD17, SLC25A40, ICE2, IMMP2L, BTF3L4, ZNF267, OSGEPL1, SPOPL, WRN, TYW3, STYX, RP11-611O2.3, ZNF260, AGGF1, POT1, UFM1, SSBP1, SLC30A5, TRIM23, UTP15, BPHL, PPP1R2, ZNF148, ASNSD1, ZNF138,
ZNF701, WDR36, MRPL46, RNF6, MRPL3, MKRN3, LIN54, ZDHHC20, HBS1L, CYCS, TRMT5, CPSF2, CARNMT1, ZNF816-ZNF321P, CFAP97, PRPF18, UBXN8, YTHDC2, IGHE, KLHL8, ACVR2A, USP25, GPR180, NOL10, NDUFB5,
LRRC8B, SDHAF3, DLD, C6orf120, USP15, OPA1, MAK16, CUL5, CEP76, SMIM13, AQR, ZNF41, GPAM, WDR3, FTCDNL1, CAPZA2, MOB4, MRS2, USP3, RANBP6, CSNK1G1, RXYLT1, TEFM, TTC5, ZNF322,
DENND6A, FASTKD1, MRPS33, LCORL, SUV39H2, SCAMP1, CDC40, ZNF480, DUXAP8, GCSHP5, CTD-2331H12.8, AGK, KIAA1586, RCHY1, FAM216A, SAR1B, NDUFV2, KLHL11, MRPS31, MCMDC2, PSMD6, AP5M1, MRPS22, RCL1, MCPH1,
NUP160, SMAD5, ZNF57, ZNF17, ZNF81, MTMR6, DHX36, OAZ3, ZNF256, LMLN, ATL3, EXOSC3, TDH, METTL15, SEC22B, MTHFD2L, SYNJ2BP-COX16, XPO4, ZNF780A, ISCA1, RNF14, FAM91A1, ZNF107, NARS2, ZNF92,
CDK14, KPNA1, MRPS30, ZNF254, PIGW, FYTTD1, EIF2A, BMS1, MARS2, MFN1, DR1, BLOC1S5, HAUS6, SKIC8, ZNF510, PARPBP, RP11-264F23.1, GNPNAT1, ZNF800, ZNF14, AASDHPPT, SIKE1, PAGE1, SAMTOR, ZNF441,
IFT56, PHTF2, PAIP2, KLHL9, PPAT, SEC22A, OGFRL1, RPL22L1, ZCCHC10, KCNE2, CEP164P1, HDX, ZNF816, IFT88, MMAA, BBS10, LLPH, FNIP1, CCSAP, ATE1, ZNF525, ZBTB33, IFT70B, ZNF699, RNF2,
NDUFA9, HLTF, INTS2, UBXN2B, RP11-815J4.6, ST3GAL1P1, RP11-167N24.3, DBF4, FAIM, COMMD10, NIFK, SMIM30, AC092835.2, RP11-206L10.8, FAM204A, TMEM135, UMAD1, NRAS, OVOS2P, TRMT10C, VMA21, CTC-459F4.6, THAP9, TSTD3P, RP11-61N20.3,
TSNAX, PTER, MFAP3L, PA2G4P4, GNPDA2, ACTR3, MTX3, TIFA, CSAG2, DTWD2, ANTXRL, ARMC8, MAGEA1, LSM8, DCAF17, RNY4P13, MRPL22, ZNF286A, PPA1, NAF1, RTKN2, SOCS4, TIMM9, TMEM209, ORC5,
CCZ1B, LRRC37A15P, TRIM59, SPRTN, CCDC126, TMEM260, BBOF1, ZKSCAN5, LIN7C, KLHDC10, SPTY2D1, FAM185A, PPP4R2, TFRC, MRPS14, ZNF805, RLF, EIF4E, RP11-618P13.1, SNAPC5, GNRHR, CENPQ, FANCM, ZBTB6, NKAPP1
